liver glycogen storage disease
Rattus norvegicus, Rat Genome Database disease ontology annotations

A glycogen storage disease that has material basis in homozygous or compound heterozygous mutation in the GYS2 gene which encodes glycogen synthase-2, on chromosome 12p12.

Identifier: DOID:0061271
Synonyms: glycogen storage disease 0, liver; GLYCOGEN STORAGE DISORDER DUE TO HEPATIC GLYCOGEN SYNTHASE DEFICIENCY; GSD 0a; GSD0A; GYS2-RELATED CONDITION; hypoglycemia with deficiency of glycogen synthetase in the liver
Parent terms: is a autosomal recessive disease; is a glycogen storage disease; is a liver disease
Evidence codes: ISO sequence orthology

Genes annotated directly (2):
- Elac2 (elaC ribonuclease Z 2): ISO from ClinVar PMID:28492532
- Gys2 (glycogen synthase 2): ISO from CTD; ISO from OMIM; ISO from ClinVar PMID:12072888
